Organism: Rattus norvegicus
Source: Reactome, Enrichment Map gene sets
Note: members projected from human orthologs

Genes (101):
Ak3 Akap1 Akap10 Capza1 Capza2 Capzb Carmil1 Cbx5 Cdc42 Cenpe Dock10 Dock11 Dock2 Dock3 Dock4 Dock5 Dock6 Dock7 Dock8 Ehd1 Ehd2 Ehd3 Gata1 Gata2 Gata3
Gata4 Gata5 Gata6 H3c15 H3f3b Hdac1 Hdac2 Hmg20b Itpk1 Jak2 Jmjd1c Kdm1a Kif11 Kif12 Kif13b Kif15 Kif16b Kif18a Kif18b Kif19 Kif1a Kif1b Kif1c Kif20a Kif20b
Kif21a Kif21b Kif22 Kif23 Kif26a Kif26b Kif27 Kif28 Kif2a Kif2b Kif2c Kif3a Kif3b Kif3c Kif4a Kif4b Kif5a Kif5b Kif6 Kif9 Kifap3 Kifc1 Kifc2 Klc1 Klc2
Klc3 Klc4 Maff Mafg Mfn1 Mfn2 Nfe2 Phf21a Prkaca Prkacb Prkar1a Prkar1b Prkar2a Prkar2b Rab5a Rac1 Racgap1 Rad51b Rad51c Rbsn Rcor1 Sh2b1 Sh2b2 Vps45 Zfpm1
Zfpm2

Pathway: Factors involved in megakaryocyte development and platelet production
Identifier: R-RNO-983231.1
